Organism: Bos taurus
Source: Gene Ontology annotations
Aspect: biological process
Evidence codes: IEA electronic annotation

Genes annotated directly: involved in, IEA (5):
- GLI3 (GLI family zinc finger 3)
- IHH (Indian hedgehog signaling molecule)
- NKAP (NFKB activating protein)
- RHOA (ras homolog family member A)
- SHH (sonic hedgehog signaling molecule)

Further genes annotated to more specific terms (10):
- IL23A (interleukin 23 subunit alpha)
- BOLA-DRA (major histocompatibility complex, class II, DR alpha)
- SOCS1 (suppressor of cytokine signaling 1)
- SOCS5 (suppressor of cytokine signaling 5)
- EP300 (E1A binding protein p300)
- ANXA1 (annexin A1)
- NLRP3 (NLR family pyrin domain containing 3)
- NCKAP1L (NCK associated protein 1 like)
- NFKBIZ (NFKB inhibitor zeta)
- BRD2 (bromodomain containing 2)

GO term: positive regulation of alpha-beta T cell differentiation
Any process that activates or increases the frequency, rate or extent of alpha-beta T cell differentiation.
Identifier: GO:0046638
Synonyms: positive regulation of alpha-beta T lymphocyte differentiation; positive regulation of alpha-beta T-cell differentiation; positive regulation of alpha-beta T-lymphocyte differentiation; up regulation of alpha-beta T cell differentiation; up-regulation of alpha-beta T cell differentiation; upregulation of alpha-beta T cell differentiation
Parent terms: is a positive regulation of T cell differentiation; is a positive regulation of alpha-beta T cell activation; is a regulation of alpha-beta T cell differentiation
Regulates: positively regulates alpha-beta T cell differentiation
Child terms with annotated genes: positive regulation of CD4-positive, alpha-beta T cell differentiation (10); positive regulation of CD8-positive, alpha-beta T cell differentiation (1)
